# negative regulation of protein export from nucleus

Organism: Bos taurus
Source: Gene Ontology annotations
Aspect: biological process
Evidence codes: IEA electronic annotation

Any process that stops, prevents, or reduces the frequency, rate or extent of the directed movement of proteins from the nucleus into the cytoplasm.

Genes annotated directly (3):
- BARD1 (BRCA1 associated RING domain 1): involved in, IEA
- FAM76B (family with sequence similarity 76 member B): involved in, IEA
- PARK7 (Parkinsonism associated deglycase): involved in, IEA

Identifier: GO:0046826
Synonyms: down regulation of protein export from nucleus; down-regulation of protein export from nucleus; downregulation of protein export from nucleus; negative regulation of protein export from cell nucleus; negative regulation of protein export out of nucleus; negative regulation of protein transport from nucleus to cytoplasm
Parent terms: is a negative regulation of nucleocytoplasmic transport; is a regulation of protein export from nucleus; is a maintenance of protein location in nucleus; is a negative regulation of intracellular protein transport
Regulates: negatively regulates protein export from nucleus
